Organism: Pseudomonas aeruginosa PAO1
Source: Gene Ontology annotations
Aspect: molecular function
Evidence codes: IBA biological aspect of ancestor; IEA electronic annotation

Genes annotated directly (1):
- rnd: enables, IEA; IBA

GO term: ribonuclease D activity
Catalysis of the exonucleolytic cleavage that removes extra residues from the 3'-terminus of tRNA to produce 5'-mononucleotides.
Identifier: GO:0033890
Parent terms: is a RNA exonuclease activity, producing 5'-phosphomonoesters
